Organism: Caenorhabditis elegans
Source: Gene Ontology annotations
Aspect: cellular component
Evidence codes: IBA biological aspect of ancestor; IDA direct assay; IEA electronic annotation; IMP mutant phenotype; ISS sequence or structural similarity; TAS traceable author statement

Genes annotated directly (7):
- atfs-1 (Stress activated transcription factor atfs-1): located in, IMP PMID:22700657; IMP PMID:25773600; TAS; IEA
- clpp-1: located in, IDA PMID:17925224; IEA
- cts-1: is active in, IBA | located in, ISS; IEA
- eral-1: is active in, IBA | located in, ISS; IEA
- prx-10: is active in, IBA | located in, ISS; IEA
- rad-8: is active in, ISS
- ulp-4 (Ubiquitin-like protease 4): is active in, IBA | located in, IDA PMID:25187565; IEA

Genes annotated directly: is active in, IBA (30):
- alh-6 (Aldehyde dehydrogenase domain-containing protein;L-glutamate gamma-semialdehyde dehydrogenase)
- angl-1 (Endonuclease/exonuclease/phosphatase domain-containing protein)
- D2030.2
- etfm-1 (Electron transfer flavoprotein beta subunit lysine methyltransferase homolog)
- F38E11.6 (Adenylate kinase)
- F39H2.3 (Aminomethyltransferase folate-binding domain-containing protein)
- F47B8.3 (Glutaredoxin domain-containing protein)
- F47B8.4 (Glutaredoxin domain-containing protein)
- fask-1 (RAP domain-containing protein)
- fdps-1 (Farnesyl pyrophosphate synthase)
- glrx-5
- iscu-1 (NIF system FeS cluster assembly NifU N-terminal domain-containing protein)
- K07A3.3
- mlcd-1
- mut-7 (Exonuclease mut-7)
- pde-2 (putative 3',5'-cyclic phosphodiesterase pde-2)
- pdpr-1 (DAO domain-containing protein)
- tfbm-1
- ucr-2.2 (Peptidase M16 N-terminal domain-containing protein)
- ucr-2.3 (Peptidase M16 N-terminal domain-containing protein)
- Y105E8A.11 (BolA-like protein 3)
- Y22D7AL.10
- Y37E3.17
- Y43B11AR.3 (TruB_N domain-containing protein)
- Y53F4B.39 (Beta-lactamase-like protein 2 homolog)
- Y57A10A.13 (3'-5' exonuclease domain-containing protein)
- Y67H2A.7 (Peptidase M3A/M3B catalytic domain-containing protein)
- Y73B6BL.29 (tRNA pseudouridine synthase)
- ZK1098.3 (uncharacterized protein)
- ZK673.2 (putative adenylate kinase isoenzyme ZK673.2)

Genes annotated directly: located in, IEA (37):
acdh-1, dld-1, mmcm-1, ech-1.1, acdh-7, sod-2, blos-1, acdh-3, Y57A10A.29, dlat-1, coq-1, F49E10.4, acdh-10, fars-2, hacd-1, F54D5.7, ucr-1, ogdh-1, bckd-1B, etfb-1, F25H9.7, F37C4.6, mcat-1, ech-6, B0272.3,
pdhb-1, mrps-16, prdh-1, gta-1, nuo-4, F54C8.1, acdh-8, dhs-11, ZK1236.1, ech-1.2, C34C12.8, dhs-25

Genes annotated directly: located in, ISS; IEA (15):
- bckd-1A
- C08F8.2
- dbt-1
- etfa-1
- F25B5.6 (Putative folylpolyglutamate synthase)
- fum-1
- mccc-2
- mdh-2
- moc-5 (GTP 3',8-cyclase)
- mppa-1 (Mitochondrial-processing peptidase subunit alpha)
- mppb-1 (Mitochondrial-processing peptidase subunit beta)
- oatr-1
- pcca-1
- pdhk-2 (putative)
- tsfm-1

Genes annotated directly: is active in, IBA | located in, IEA (8):
C53A5.17 cri-3 hsp-60 lonp-1 paml-2 pdha-1 sir-2.2 sir-2.3

Further genes annotated to more specific terms (74):
mrpl-4 mrpl-13 mrpl-11 mrpl-23 mrps-28 mrpl-44 mrpl-53 mrps-30 atad-3 mrpl-12 mrpl-50 mrps-25 mtss-1 tag-307 mrpl-30 mrpl-9 mrpl-40 mrps-15 mrpl-28 mrpl-47 polg-1 mrpl-10 mrpl-46 C24D10.6 mrpl-15
mrps-18C mrpl-51 hadb-1 Y95D11A.1 mrpl-16 mrps-24 mrpl-22 mrpl-17 mrpl-32 mrpl-2 mrps-2 mrps-18A mrps-10 metl-17 mrps-17 mrpl-19 mrps-21 mrps-23 mrps-7 mrps-18B mrpl-38 mrpl-41 mrps-6 mrps-14 mrpl-36
mrps-26 dap-3 mrps-18.C mrpl-21 mrps-34 mrps-35 mrpl-55 mrpl-34 mrpl-49 dnj-21 mrps-11 mrpl-48 mrps-22 mrpl-1 hmg-5 mrpl-20 F45G2.8 tin-44 mrpl-18 mrps-5 mrps-31 mrps-9 mrpl-54 mrps-12

GO term: mitochondrial matrix
The gel-like material, with considerable fine structure, that lies in the matrix space, or lumen, of a mitochondrion. It contains the enzymes of the tricarboxylic acid cycle and, in some organisms, the enzymes concerned with fatty acid oxidation.
Identifier: GO:0005759
Synonyms: mitochondrial lumen
Parent terms: is a intracellular organelle lumen; part of mitochondrion
Child terms with annotated genes: PAM complex, Tim23 associated import motor (4); gamma DNA polymerase complex (1); mitochondrial ribosome (66); mitochondrial fatty acid beta-oxidation multienzyme complex (3); mitochondrial processing peptidase complex (3); mitochondrial nucleoid (4)
